Organism: Saccharomyces cerevisiae S288C
Source: Alliance of Genome Resources disease annotations
Further genes annotated only to more specific terms: 800
Evidence codes: IEA electronic annotation

Associated genes (14):
- DLD1 (D-lactate dehydrogenase): implicated via orthology, IEA based on LDHD (Hsa)
- ERG9 (bifunctional farnesyl-diphosphate farnesyltransferase/squalene synthase): implicated via orthology, IEA based on FDFT1 (Hsa)
- ESBP6 (Esbp6p): implicated via orthology, IEA based on SLC16A1 (Hsa)
- PHO90 (SPX domain-containing inorganic phosphate transporter): implicated via orthology, IEA based on SLC13A3 (Hsa)
- CTS2 (putative chitinase): implicated via orthology, IEA based on CHIT1 (Hsa)
- TPC1 (thiamine transporter TPC1): implicated via orthology, IEA based on SLC25A19 (Hsa)
- THI80 (thiamine diphosphokinase): implicated via orthology, IEA based on TPK1 (Hsa)
- GLO2 (hydroxyacylglutathione hydrolase GLO2): implicated via orthology, IEA based on HAGH (Hsa)
- QCR7 (ubiquinol--cytochrome-c reductase subunit 7): implicated via orthology, IEA based on UQCRB (Hsa)
- PHO87 (SPX domain-containing inorganic phosphate transporter): implicated via orthology, IEA based on SLC13A3 (Hsa)
- CDC9 (DNA ligase (ATP) CDC9): implicated via orthology, IEA based on LIG1 (Hsa)
- FMO1 (N,N-dimethylaniline monooxygenase): implicated via orthology, IEA based on FMO3 (Hsa)
- GLO4 (hydroxyacylglutathione hydrolase GLO4): implicated via orthology, IEA based on HAGH (Hsa)
- HAM1 (nucleoside triphosphate pyrophosphohydrolase HAM1): implicated via orthology, IEA based on ITPA (Hsa)

Disease: inherited metabolic disorder
A disease of metabolism that is characterized by enzyme deficiency or accumulation of enzymes or toxins which interfere with normal function due to inherited enzyme abnormality.
Identifier: DOID:655
Synonyms: Inborn Errors of Metabolism; inborn metabolism disorder; Inborn Metabolism Error; metabolic hereditary disorder; metabolism, inborn errors
Parent terms: is a disease of metabolism; is a genetic disease
Child terms with annotated genes: vitamin metabolic disorder (12); pyrimidine metabolic disorder (3); congenital nonspherocytic hemolytic anemia 4 (1); congenital nonspherocytic hemolytic anemia 5 (5); congenital secretory chloride diarrhea 1 (1); familial hypocalciuric hypercalcemia (3); hyposulfatemia with skeletal dysplasia (3); trimethylaminuria (1); dopamine beta-hydroxylase deficiency (1); type 1 diabetes mellitus 2 (2); sepiapterin reductase deficiency (1); overhydrated hereditary stomatocytosis (3); Gordon Holmes syndrome (1); Greenberg dysplasia (1); familial erythrocytosis 8 (3); porphyria (12); plasma protein metabolism disease (2); bilirubin metabolic disorder (13); carbohydrate metabolic disorder (408); lipid metabolism disorder (187); lysosomal storage disease (126); progeria (6); renal tubular transport disease (26); purine-pyrimidine metabolic disorder (15); mitochondrial metabolism disease (188); metal metabolism disorder (28); N Acetyltransferase Deficiency (1); Familial Amyloidosis (2); Hereditary Hyperbilirubinemia (2); Metabolic Brain Diseases, Inborn (138); peroxisomal disease (24); cerebral amyloid angiopathy (1); amino acid metabolic disorder (124)
